GO term: 'de novo' IMP biosynthetic process
Species: Danio rerio
Database: Gene Ontology annotations
Description: The chemical reactions and pathways resulting in the formation of IMP, inosine monophosphate, by the stepwise assembly of a purine ring on ribose 5-phosphate.
Identifier: GO:0006189
Synonyms: 'de novo' IMP anabolism; 'de novo' IMP biosynthesis; 'de novo' IMP formation; 'de novo' IMP synthesis
Parent terms: is a IMP biosynthetic process
Aspect: biological process
Evidence codes: IBA biological aspect of ancestor; IEA electronic annotation

Genes annotated directly (4):
- pfas (phosphoribosylformylglycinamidine synthase): involved in, IEA
- si:dkey-261j15.2 (si:dkey-261j15.2): involved in, IBA
- paics (phosphoribosylaminoimidazole carboxylase, phosphoribosylaminoimidazole succinocarboxamide synthetase): involved in, IEA
- adsl (adenylosuccinate lyase): involved in, IEA
